Organism: Caenorhabditis elegans
Source: Alliance of Genome Resources curated wild-type expression

Genes expressed here (1):
- nlp-8 (SFDRMGGTEFGLM): (Nematoda Life Stage, in situ reporter) PMID:11717458

Structure: pm6VL
Pharyngeal muscle cell
Identifier: WBbt:0004307
Parent terms: is a pm6
